PLAG1 (Homo sapiens): relations recorded in MSigDB transcription factor motif sets

PLAG1 has its expression controlled by AR; ATP12A; CDC5L; CDX2; CEBPA; DBP; EBF2; FOXA1; FOXA2; FOXD3; FOXF2; FOXI1; FOXJ1; FOXJ2; FOXL1; FOXM1; FOXO1; FOXO3; FOXO4; GATA1; GATA4; GTF2A1; GTF2A2; HLF; HNF1A.
PLAG1 has its expression controlled by HNF4A; LEF1; MAX; MAZ; MECOM; MYC; MYCN; NR1H3; NR3C1; ONECUT1; PAX4; PGR; POU1F1; POU2F1; POU3F2; POU6F1; RXRB; SP3; SREBF1; STAT1; STAT2; TCF3; TLX2; YY1; ZEB1.
PLAG1 has its expression controlled by ZNF384.